positive regulation of protein phosphorylation (GO:0001934) (part 1 of 2)
Homo sapiens, miEAA, GO Annotations indirect mature

microRNAs (1810):
hsa-let-7a-2-3p, hsa-let-7a-3p, hsa-let-7a-5p, hsa-let-7b-3p, hsa-let-7b-5p, hsa-let-7c-3p, hsa-let-7c-5p, hsa-let-7d-5p, hsa-let-7e-5p, hsa-let-7f-1-3p, hsa-let-7f-5p, hsa-let-7g-3p, hsa-let-7g-5p, hsa-let-7i-5p, hsa-miR-1-3p, hsa-miR-1-5p, hsa-miR-100-3p, hsa-miR-100-5p, hsa-miR-101-3p, hsa-miR-101-5p, hsa-miR-103a-3p, hsa-miR-105-5p, hsa-miR-106a-5p, hsa-miR-106b-3p, hsa-miR-106b-5p,
hsa-miR-107, hsa-miR-10a-3p, hsa-miR-10a-5p, hsa-miR-10b-3p, hsa-miR-10b-5p, hsa-miR-1178-5p, hsa-miR-1179, hsa-miR-1180-3p, hsa-miR-1180-5p, hsa-miR-1182, hsa-miR-1183, hsa-miR-1184, hsa-miR-1185-5p, hsa-miR-1193, hsa-miR-1197, hsa-miR-1199-3p, hsa-miR-1199-5p, hsa-miR-1200, hsa-miR-1204, hsa-miR-1205, hsa-miR-1206, hsa-miR-1207-5p, hsa-miR-122-5p, hsa-miR-1224-3p, hsa-miR-1225-3p,
hsa-miR-1225-5p, hsa-miR-1226-3p, hsa-miR-1226-5p, hsa-miR-1227-3p, hsa-miR-1227-5p, hsa-miR-1228-3p, hsa-miR-1228-5p, hsa-miR-1229-3p, hsa-miR-1229-5p, hsa-miR-122b-3p, hsa-miR-122b-5p, hsa-miR-1233-3p, hsa-miR-1233-5p, hsa-miR-1234-3p, hsa-miR-1236-3p, hsa-miR-1237-3p, hsa-miR-1237-5p, hsa-miR-1238-3p, hsa-miR-124-3p, hsa-miR-124-5p, hsa-miR-1243, hsa-miR-1244, hsa-miR-1245a, hsa-miR-1245b-3p, hsa-miR-1246,
hsa-miR-1247-3p, hsa-miR-1247-5p, hsa-miR-1248, hsa-miR-1249-5p, hsa-miR-1250-3p, hsa-miR-1251-3p, hsa-miR-1252-3p, hsa-miR-1252-5p, hsa-miR-1253, hsa-miR-1255a, hsa-miR-1255b-5p, hsa-miR-1256, hsa-miR-1257, hsa-miR-125a-3p, hsa-miR-125a-5p, hsa-miR-125b-2-3p, hsa-miR-125b-5p, hsa-miR-126-3p, hsa-miR-126-5p, hsa-miR-1260a, hsa-miR-1260b, hsa-miR-1262, hsa-miR-1263, hsa-miR-1264, hsa-miR-1268a,
hsa-miR-1268b, hsa-miR-127-5p, hsa-miR-1271-5p, hsa-miR-1272, hsa-miR-1273h-5p, hsa-miR-1275, hsa-miR-1276, hsa-miR-1277-5p, hsa-miR-1278, hsa-miR-1279, hsa-miR-128-1-5p, hsa-miR-128-3p, hsa-miR-1283, hsa-miR-1284, hsa-miR-1285-3p, hsa-miR-1285-5p, hsa-miR-1288-3p, hsa-miR-1288-5p, hsa-miR-1289, hsa-miR-129-1-3p, hsa-miR-129-2-3p, hsa-miR-129-5p, hsa-miR-1290, hsa-miR-1293, hsa-miR-1294,
hsa-miR-1295a, hsa-miR-1295b-3p, hsa-miR-1295b-5p, hsa-miR-1296-5p, hsa-miR-1297, hsa-miR-1298-3p, hsa-miR-1298-5p, hsa-miR-1299, hsa-miR-1301-3p, hsa-miR-1303, hsa-miR-1304-3p, hsa-miR-1304-5p, hsa-miR-1305, hsa-miR-1306-5p, hsa-miR-1307-3p, hsa-miR-130a-3p, hsa-miR-130a-5p, hsa-miR-130b-3p, hsa-miR-130b-5p, hsa-miR-132-3p, hsa-miR-1321, hsa-miR-1323, hsa-miR-1324, hsa-miR-133a-3p, hsa-miR-133a-5p,
hsa-miR-133b, hsa-miR-134-5p, hsa-miR-1343-3p, hsa-miR-1343-5p, hsa-miR-135a-3p, hsa-miR-135a-5p, hsa-miR-135b-5p, hsa-miR-136-3p, hsa-miR-136-5p, hsa-miR-137-3p, hsa-miR-138-1-3p, hsa-miR-138-5p, hsa-miR-139-5p, hsa-miR-140-3p, hsa-miR-140-5p, hsa-miR-141-5p, hsa-miR-142-3p, hsa-miR-142-5p, hsa-miR-143-3p, hsa-miR-143-5p, hsa-miR-144-3p, hsa-miR-144-5p, hsa-miR-145-3p, hsa-miR-145-5p, hsa-miR-1468-3p,
hsa-miR-146a-3p, hsa-miR-146a-5p, hsa-miR-146b-3p, hsa-miR-146b-5p, hsa-miR-1470, hsa-miR-147a, hsa-miR-147b-3p, hsa-miR-148a-3p, hsa-miR-148a-5p, hsa-miR-148b-3p, hsa-miR-149-3p, hsa-miR-149-5p, hsa-miR-150-5p, hsa-miR-151a-3p, hsa-miR-151a-5p, hsa-miR-151b, hsa-miR-152-3p, hsa-miR-152-5p, hsa-miR-153-3p, hsa-miR-153-5p, hsa-miR-1537-5p, hsa-miR-154-5p, hsa-miR-155-3p, hsa-miR-155-5p, hsa-miR-1587,
hsa-miR-15a-5p, hsa-miR-15b-3p, hsa-miR-15b-5p, hsa-miR-16-1-3p, hsa-miR-16-2-3p, hsa-miR-16-5p, hsa-miR-17-3p, hsa-miR-17-5p, hsa-miR-181a-5p, hsa-miR-181b-2-3p, hsa-miR-181b-3p, hsa-miR-181b-5p, hsa-miR-181c-3p, hsa-miR-181c-5p, hsa-miR-181d-5p, hsa-miR-182-3p, hsa-miR-182-5p, hsa-miR-1825, hsa-miR-1827, hsa-miR-183-3p, hsa-miR-183-5p, hsa-miR-184, hsa-miR-185-3p, hsa-miR-185-5p, hsa-miR-186-3p,
hsa-miR-186-5p, hsa-miR-187-3p, hsa-miR-187-5p, hsa-miR-188-3p, hsa-miR-188-5p, hsa-miR-18a-3p, hsa-miR-18a-5p, hsa-miR-18b-5p, hsa-miR-1908-3p, hsa-miR-1908-5p, hsa-miR-1909-3p, hsa-miR-190a-3p, hsa-miR-190a-5p, hsa-miR-190b-5p, hsa-miR-191-5p, hsa-miR-1910-3p, hsa-miR-1911-3p, hsa-miR-1911-5p, hsa-miR-1912-3p, hsa-miR-1913, hsa-miR-1914-3p, hsa-miR-1914-5p, hsa-miR-1915-5p, hsa-miR-192-3p, hsa-miR-192-5p,
hsa-miR-193a-3p, hsa-miR-193a-5p, hsa-miR-193b-3p, hsa-miR-193b-5p, hsa-miR-194-5p, hsa-miR-195-3p, hsa-miR-195-5p, hsa-miR-196a-3p, hsa-miR-196a-5p, hsa-miR-196b-5p, hsa-miR-197-3p, hsa-miR-197-5p, hsa-miR-1972, hsa-miR-1976, hsa-miR-198, hsa-miR-199a-3p, hsa-miR-199a-5p, hsa-miR-199b-3p, hsa-miR-199b-5p, hsa-miR-19a-3p, hsa-miR-19a-5p, hsa-miR-19b-1-5p, hsa-miR-19b-2-5p, hsa-miR-19b-3p, hsa-miR-200a-3p,
hsa-miR-200b-3p, hsa-miR-200c-3p, hsa-miR-200c-5p, hsa-miR-202-3p, hsa-miR-202-5p, hsa-miR-203a-3p, hsa-miR-203a-5p, hsa-miR-203b-3p, hsa-miR-204-3p, hsa-miR-204-5p, hsa-miR-205-3p, hsa-miR-205-5p, hsa-miR-2052, hsa-miR-2053, hsa-miR-206, hsa-miR-208a-3p, hsa-miR-208b-3p, hsa-miR-20a-3p, hsa-miR-20a-5p, hsa-miR-20b-5p, hsa-miR-21-3p, hsa-miR-21-5p, hsa-miR-210-3p, hsa-miR-211-3p, hsa-miR-211-5p,
hsa-miR-2110, hsa-miR-2113, hsa-miR-2114-3p, hsa-miR-2114-5p, hsa-miR-2115-3p, hsa-miR-2115-5p, hsa-miR-2116-5p, hsa-miR-2117, hsa-miR-212-3p, hsa-miR-212-5p, hsa-miR-214-3p, hsa-miR-214-5p, hsa-miR-215-5p, hsa-miR-216a-3p, hsa-miR-216a-5p, hsa-miR-216b-3p, hsa-miR-216b-5p, hsa-miR-217-5p, hsa-miR-218-1-3p, hsa-miR-218-2-3p, hsa-miR-218-5p, hsa-miR-219a-2-3p, hsa-miR-219a-5p, hsa-miR-219b-3p, hsa-miR-22-3p,
hsa-miR-22-5p, hsa-miR-221-3p, hsa-miR-221-5p, hsa-miR-222-3p, hsa-miR-222-5p, hsa-miR-223-5p, hsa-miR-224-3p, hsa-miR-224-5p, hsa-miR-2276-5p, hsa-miR-2277-3p, hsa-miR-2278, hsa-miR-2355-3p, hsa-miR-2355-5p, hsa-miR-2392, hsa-miR-23a-3p, hsa-miR-23b-3p, hsa-miR-23c, hsa-miR-24-1-5p, hsa-miR-24-2-5p, hsa-miR-24-3p, hsa-miR-2467-3p, hsa-miR-2467-5p, hsa-miR-25-3p, hsa-miR-25-5p, hsa-miR-2681-5p,
hsa-miR-2682-3p, hsa-miR-26a-1-3p, hsa-miR-26a-2-3p, hsa-miR-26a-5p, hsa-miR-26b-3p, hsa-miR-26b-5p, hsa-miR-27a-3p, hsa-miR-27a-5p, hsa-miR-27b-3p, hsa-miR-28-5p, hsa-miR-2861, hsa-miR-296-3p, hsa-miR-296-5p, hsa-miR-297, hsa-miR-298, hsa-miR-299-3p, hsa-miR-299-5p, hsa-miR-29a-3p, hsa-miR-29a-5p, hsa-miR-29b-1-5p, hsa-miR-29b-3p, hsa-miR-29c-3p, hsa-miR-300, hsa-miR-301a-3p, hsa-miR-301a-5p,
hsa-miR-301b-3p, hsa-miR-301b-5p, hsa-miR-302a-3p, hsa-miR-302a-5p, hsa-miR-302b-3p, hsa-miR-302b-5p, hsa-miR-302c-3p, hsa-miR-302c-5p, hsa-miR-302d-3p, hsa-miR-302d-5p, hsa-miR-302e, hsa-miR-302f, hsa-miR-3064-5p, hsa-miR-3065-5p, hsa-miR-3074-3p, hsa-miR-3074-5p, hsa-miR-30a-3p, hsa-miR-30a-5p, hsa-miR-30b-3p, hsa-miR-30b-5p, hsa-miR-30c-1-3p, hsa-miR-30c-2-3p, hsa-miR-30c-5p, hsa-miR-30d-3p, hsa-miR-30d-5p,
hsa-miR-30e-3p, hsa-miR-30e-5p, hsa-miR-31-3p, hsa-miR-3115, hsa-miR-3116, hsa-miR-3119, hsa-miR-3120-3p, hsa-miR-3121-5p, hsa-miR-3122, hsa-miR-3123, hsa-miR-3125, hsa-miR-3126-5p, hsa-miR-3127-3p, hsa-miR-3127-5p, hsa-miR-3129-5p, hsa-miR-3132, hsa-miR-3133, hsa-miR-3134, hsa-miR-3135a, hsa-miR-3135b, hsa-miR-3136-5p, hsa-miR-3139, hsa-miR-3140-3p, hsa-miR-3140-5p, hsa-miR-3147,
hsa-miR-3148, hsa-miR-3149, hsa-miR-3150a-3p, hsa-miR-3150b-3p, hsa-miR-3151-5p, hsa-miR-3152-5p, hsa-miR-3153, hsa-miR-3154, hsa-miR-3156-3p, hsa-miR-3157-3p, hsa-miR-3157-5p, hsa-miR-3158-5p, hsa-miR-3159, hsa-miR-3160-3p, hsa-miR-3161, hsa-miR-3162-3p, hsa-miR-3163, hsa-miR-3164, hsa-miR-3165, hsa-miR-3167, hsa-miR-3169, hsa-miR-3170, hsa-miR-3173-3p, hsa-miR-3173-5p, hsa-miR-3175,
hsa-miR-3179, hsa-miR-3180, hsa-miR-3180-3p, hsa-miR-3180-5p, hsa-miR-3183, hsa-miR-3184-5p, hsa-miR-3185, hsa-miR-3187-3p, hsa-miR-3187-5p, hsa-miR-3188, hsa-miR-3189-3p, hsa-miR-3189-5p, hsa-miR-3190-5p, hsa-miR-3191-5p, hsa-miR-3192-3p, hsa-miR-3192-5p, hsa-miR-3194-3p, hsa-miR-3196, hsa-miR-3198, hsa-miR-3199, hsa-miR-32-3p, hsa-miR-32-5p, hsa-miR-3200-3p, hsa-miR-3200-5p, hsa-miR-3202,
hsa-miR-320a-3p, hsa-miR-320b, hsa-miR-320c, hsa-miR-320d, hsa-miR-320e, hsa-miR-323a-5p, hsa-miR-323b-3p, hsa-miR-323b-5p, hsa-miR-324-3p, hsa-miR-324-5p, hsa-miR-326, hsa-miR-328-3p, hsa-miR-328-5p, hsa-miR-329-3p, hsa-miR-329-5p, hsa-miR-330-3p, hsa-miR-330-5p, hsa-miR-331-3p, hsa-miR-331-5p, hsa-miR-335-3p, hsa-miR-335-5p, hsa-miR-337-3p, hsa-miR-338-3p, hsa-miR-338-5p, hsa-miR-339-3p,
hsa-miR-33a-3p, hsa-miR-33a-5p, hsa-miR-340-3p, hsa-miR-340-5p, hsa-miR-342-3p, hsa-miR-342-5p, hsa-miR-345-5p, hsa-miR-346, hsa-miR-34a-3p, hsa-miR-34a-5p, hsa-miR-34b-3p, hsa-miR-34b-5p, hsa-miR-34c-3p, hsa-miR-34c-5p, hsa-miR-3529-3p, hsa-miR-3605-5p, hsa-miR-3606-3p, hsa-miR-3606-5p, hsa-miR-3609, hsa-miR-361-3p, hsa-miR-361-5p, hsa-miR-3612, hsa-miR-3613-3p, hsa-miR-3614-5p, hsa-miR-3616-3p,
hsa-miR-3617-3p, hsa-miR-3617-5p, hsa-miR-3619-5p, hsa-miR-362-3p, hsa-miR-362-5p, hsa-miR-3620-3p, hsa-miR-3620-5p, hsa-miR-3621, hsa-miR-3622a-3p, hsa-miR-3622b-3p, hsa-miR-3622b-5p, hsa-miR-363-3p, hsa-miR-363-5p, hsa-miR-3646, hsa-miR-3648, hsa-miR-3651, hsa-miR-3652, hsa-miR-3655, hsa-miR-3658, hsa-miR-3659, hsa-miR-365a-3p, hsa-miR-365a-5p, hsa-miR-365b-3p, hsa-miR-365b-5p, hsa-miR-3662,
hsa-miR-3663-3p, hsa-miR-3663-5p, hsa-miR-3664-3p, hsa-miR-3665, hsa-miR-3666, hsa-miR-3667-3p, hsa-miR-3667-5p, hsa-miR-3668, hsa-miR-367-3p, hsa-miR-3671, hsa-miR-3672, hsa-miR-3674, hsa-miR-3675-5p, hsa-miR-3678-3p, hsa-miR-3678-5p, hsa-miR-3679-3p, hsa-miR-3679-5p, hsa-miR-3680-3p, hsa-miR-3680-5p, hsa-miR-3681-3p, hsa-miR-3682-5p, hsa-miR-3686, hsa-miR-3688-3p, hsa-miR-3689a-3p, hsa-miR-3689b-3p,
hsa-miR-3689c, hsa-miR-3689d, hsa-miR-369-3p, hsa-miR-3691-3p, hsa-miR-3692-3p, hsa-miR-370-3p, hsa-miR-370-5p, hsa-miR-3714, hsa-miR-371a-5p, hsa-miR-371b-3p, hsa-miR-371b-5p, hsa-miR-372-3p, hsa-miR-372-5p, hsa-miR-373-3p, hsa-miR-373-5p, hsa-miR-374a-3p, hsa-miR-374a-5p, hsa-miR-374b-3p, hsa-miR-374b-5p, hsa-miR-374c-5p, hsa-miR-375-3p, hsa-miR-376a-3p, hsa-miR-376a-5p, hsa-miR-376b-3p, hsa-miR-376c-3p,
hsa-miR-377-3p, hsa-miR-377-5p, hsa-miR-378a-3p, hsa-miR-378a-5p, hsa-miR-378b, hsa-miR-378c, hsa-miR-378d, hsa-miR-378e, hsa-miR-378f, hsa-miR-378g, hsa-miR-378h, hsa-miR-378i, hsa-miR-379-3p, hsa-miR-379-5p, hsa-miR-380-3p, hsa-miR-380-5p, hsa-miR-381-3p, hsa-miR-382-3p, hsa-miR-382-5p, hsa-miR-383-3p, hsa-miR-383-5p, hsa-miR-384, hsa-miR-3907, hsa-miR-3908, hsa-miR-3909,
hsa-miR-3910, hsa-miR-3911, hsa-miR-3912-5p, hsa-miR-3913-3p, hsa-miR-3913-5p, hsa-miR-3915, hsa-miR-3916, hsa-miR-3919, hsa-miR-3921, hsa-miR-3922-5p, hsa-miR-3923, hsa-miR-3924, hsa-miR-3926, hsa-miR-3927-3p, hsa-miR-3928-3p, hsa-miR-3928-5p, hsa-miR-3929, hsa-miR-3934-3p, hsa-miR-3934-5p, hsa-miR-3935, hsa-miR-3937, hsa-miR-3938, hsa-miR-3940-3p, hsa-miR-3940-5p, hsa-miR-3941,
hsa-miR-3942-3p, hsa-miR-3942-5p, hsa-miR-3943, hsa-miR-3944-5p, hsa-miR-3973, hsa-miR-3974, hsa-miR-3975, hsa-miR-3976, hsa-miR-3977, hsa-miR-3978, hsa-miR-409-3p, hsa-miR-410-3p, hsa-miR-411-3p, hsa-miR-421, hsa-miR-422a, hsa-miR-423-3p, hsa-miR-423-5p, hsa-miR-424-3p, hsa-miR-424-5p, hsa-miR-425-3p, hsa-miR-425-5p, hsa-miR-4252, hsa-miR-4254, hsa-miR-4255, hsa-miR-4256,
hsa-miR-4257, hsa-miR-4260, hsa-miR-4261, hsa-miR-4262, hsa-miR-4263, hsa-miR-4264, hsa-miR-4265, hsa-miR-4267, hsa-miR-4268, hsa-miR-4269, hsa-miR-4270, hsa-miR-4271, hsa-miR-4272, hsa-miR-4273, hsa-miR-4275, hsa-miR-4276, hsa-miR-4278, hsa-miR-4279, hsa-miR-4281, hsa-miR-4282, hsa-miR-4284, hsa-miR-4286, hsa-miR-4289, hsa-miR-429, hsa-miR-4290,
hsa-miR-4291, hsa-miR-4292, hsa-miR-4294, hsa-miR-4295, hsa-miR-4296, hsa-miR-4297, hsa-miR-4299, hsa-miR-4300, hsa-miR-4301, hsa-miR-4302, hsa-miR-4303, hsa-miR-4306, hsa-miR-4307, hsa-miR-4309, hsa-miR-431-5p, hsa-miR-4310, hsa-miR-4311, hsa-miR-4314, hsa-miR-4315, hsa-miR-4316, hsa-miR-432-3p, hsa-miR-4320, hsa-miR-4322, hsa-miR-4324, hsa-miR-4325,
hsa-miR-4326, hsa-miR-4328, hsa-miR-4329, hsa-miR-433-3p, hsa-miR-4330, hsa-miR-4418, hsa-miR-4420, hsa-miR-4421, hsa-miR-4423-5p, hsa-miR-4424, hsa-miR-4425, hsa-miR-4427, hsa-miR-4428, hsa-miR-4429, hsa-miR-4430, hsa-miR-4432, hsa-miR-4433a-3p, hsa-miR-4433b-3p, hsa-miR-4434, hsa-miR-4435, hsa-miR-4436a, hsa-miR-4436b-3p, hsa-miR-4436b-5p, hsa-miR-4437, hsa-miR-4438,
hsa-miR-4439, hsa-miR-4441, hsa-miR-4446-3p, hsa-miR-4447, hsa-miR-4448, hsa-miR-4452, hsa-miR-4455, hsa-miR-4456, hsa-miR-4457, hsa-miR-4458, hsa-miR-4462, hsa-miR-4463, hsa-miR-4464, hsa-miR-4465, hsa-miR-4467, hsa-miR-4468, hsa-miR-4469, hsa-miR-4470, hsa-miR-4471, hsa-miR-4472, hsa-miR-4474-5p, hsa-miR-4476, hsa-miR-4478, hsa-miR-448, hsa-miR-4480,
hsa-miR-4481, hsa-miR-4483, hsa-miR-4484, hsa-miR-4485-5p, hsa-miR-4486, hsa-miR-4487, hsa-miR-4488, hsa-miR-4490, hsa-miR-4491, hsa-miR-4492, hsa-miR-4495, hsa-miR-4496, hsa-miR-4497, hsa-miR-4498, hsa-miR-4499, hsa-miR-449a, hsa-miR-449b-3p, hsa-miR-449b-5p, hsa-miR-4500, hsa-miR-4503, hsa-miR-4504, hsa-miR-4505, hsa-miR-4506, hsa-miR-4508, hsa-miR-450a-1-3p,
hsa-miR-450a-2-3p, hsa-miR-450b-3p, hsa-miR-450b-5p, hsa-miR-4510, hsa-miR-4511, hsa-miR-4513, hsa-miR-4514, hsa-miR-4516, hsa-miR-4517, hsa-miR-4519, hsa-miR-451a, hsa-miR-451b, hsa-miR-452-3p, hsa-miR-452-5p, hsa-miR-4521, hsa-miR-4522, hsa-miR-4524a-3p, hsa-miR-4524a-5p, hsa-miR-4524b-3p, hsa-miR-4524b-5p, hsa-miR-4525, hsa-miR-4527, hsa-miR-4530, hsa-miR-4531, hsa-miR-4533,
hsa-miR-4534, hsa-miR-4536-5p, hsa-miR-4537, hsa-miR-454-3p, hsa-miR-454-5p, hsa-miR-455-3p, hsa-miR-455-5p, hsa-miR-4632-3p, hsa-miR-4632-5p, hsa-miR-4633-3p, hsa-miR-4635, hsa-miR-4638-3p, hsa-miR-4638-5p, hsa-miR-4639-3p, hsa-miR-4640-3p, hsa-miR-4640-5p, hsa-miR-4641, hsa-miR-4643, hsa-miR-4644, hsa-miR-4645-3p, hsa-miR-4645-5p, hsa-miR-4646-5p, hsa-miR-4648, hsa-miR-4649-3p, hsa-miR-4649-5p,
hsa-miR-4650-3p, hsa-miR-4650-5p, hsa-miR-4651, hsa-miR-4652-3p, hsa-miR-4653-5p, hsa-miR-4654, hsa-miR-4656, hsa-miR-4657, hsa-miR-4658, hsa-miR-4659a-3p, hsa-miR-4659b-3p, hsa-miR-466, hsa-miR-4662a-3p, hsa-miR-4662a-5p, hsa-miR-4664-5p, hsa-miR-4665-5p, hsa-miR-4666a-3p, hsa-miR-4666a-5p, hsa-miR-4666b, hsa-miR-4667-3p, hsa-miR-4667-5p, hsa-miR-4668-3p, hsa-miR-4668-5p, hsa-miR-4670-3p, hsa-miR-4670-5p,
hsa-miR-4672, hsa-miR-4673, hsa-miR-4674, hsa-miR-4675, hsa-miR-4676-5p, hsa-miR-4677-3p, hsa-miR-4677-5p, hsa-miR-4678, hsa-miR-4679, hsa-miR-4680-3p, hsa-miR-4680-5p, hsa-miR-4681, hsa-miR-4682, hsa-miR-4684-5p, hsa-miR-4687-5p, hsa-miR-4689, hsa-miR-4690-3p, hsa-miR-4691-3p, hsa-miR-4691-5p, hsa-miR-4692, hsa-miR-4693-3p, hsa-miR-4694-3p, hsa-miR-4695-5p, hsa-miR-4697-5p, hsa-miR-4698,
hsa-miR-4699-3p, hsa-miR-4699-5p, hsa-miR-4700-3p, hsa-miR-4700-5p, hsa-miR-4701-3p, hsa-miR-4703-3p, hsa-miR-4703-5p, hsa-miR-4704-3p, hsa-miR-4705, hsa-miR-4707-5p, hsa-miR-4708-5p, hsa-miR-4709-3p, hsa-miR-4713-3p, hsa-miR-4714-5p, hsa-miR-4715-5p, hsa-miR-4716-3p, hsa-miR-4716-5p, hsa-miR-4717-3p, hsa-miR-4718, hsa-miR-4719, hsa-miR-4720-3p, hsa-miR-4720-5p, hsa-miR-4721, hsa-miR-4722-3p, hsa-miR-4722-5p
